microRNA set: endoplasmic reticulum organization (GO:0007029)
Species: Mus musculus
Database: miEAA, GO Annotations indirect mature

microRNAs (89):
- mmu-let-7b-5p
- mmu-miR-1187
- mmu-miR-1192
- mmu-miR-1195
- mmu-miR-1198-5p
- mmu-miR-1199-5p
- mmu-miR-124-3p
- mmu-miR-1298-5p
- mmu-miR-140-5p
- mmu-miR-142a-3p
- mmu-miR-150-5p
- mmu-miR-15a-5p
- mmu-miR-17-5p
- mmu-miR-181a-5p
- mmu-miR-181b-5p
- mmu-miR-181c-5p
- mmu-miR-181d-5p
- mmu-miR-182-3p
- mmu-miR-184-3p
- mmu-miR-1896
- mmu-miR-190a-5p
- mmu-miR-1943-5p
- mmu-miR-1948-3p
- mmu-miR-1969
- mmu-miR-19b-3p
- mmu-miR-1b-5p
- mmu-miR-205-5p
- mmu-miR-217-5p
- mmu-miR-24-3p
- mmu-miR-26a-5p
- mmu-miR-297a-5p
- mmu-miR-297b-3p
- mmu-miR-29a-3p
- mmu-miR-29b-3p
- mmu-miR-29c-3p
- mmu-miR-301b-3p
- mmu-miR-3089-5p
- mmu-miR-3090-3p
- mmu-miR-3102-3p
- mmu-miR-3105-3p
- mmu-miR-324-3p
- mmu-miR-329-3p
- mmu-miR-335-3p
- mmu-miR-340-5p
- mmu-miR-342-3p
- mmu-miR-343
- mmu-miR-3470a
- mmu-miR-3473c
- mmu-miR-34b-5p
- mmu-miR-362-3p
- mmu-miR-362-5p
- mmu-miR-377-3p
- mmu-miR-425-5p
- mmu-miR-466a-3p
- mmu-miR-466a-5p
- mmu-miR-466b-3p
- mmu-miR-466c-3p
- mmu-miR-466d-3p
- mmu-miR-466d-5p
- mmu-miR-466e-3p
- mmu-miR-466e-5p
- mmu-miR-466i-3p
- mmu-miR-466i-5p
- mmu-miR-466k
- mmu-miR-466l-5p
- mmu-miR-466m-3p
- mmu-miR-466n-5p
- mmu-miR-466o-3p
- mmu-miR-466p-3p
- mmu-miR-466p-5p
- mmu-miR-467g
- mmu-miR-495-3p
- mmu-miR-504-5p
- mmu-miR-511-3p
- mmu-miR-5110
- mmu-miR-5125
- mmu-miR-5127
- mmu-miR-5135
- mmu-miR-532-3p
- mmu-miR-541-5p
- mmu-miR-664-3p
- mmu-miR-665-3p
- mmu-miR-692
- mmu-miR-706
- mmu-miR-758-3p
- mmu-miR-7b-5p
- mmu-miR-804
- mmu-miR-883a-5p
- mmu-miR-9-5p
